mitochondrial phosphate ion transmembrane transport
Candida albicans SC5314, Gene Ontology annotations

The process in which a phosphate ion is transported across a mitochondrial membrane, into or out of the mitochondrion.

Identifier: GO:1990547
Parent terms: is a phosphate ion transmembrane transport
Aspect: biological process
Evidence codes: IEA electronic annotation

Genes annotated directly (2):
- CAALFM_C209590CA (Cu/Pi carrier): acts upstream of or within, IEA
- MIR1 (Mir1p): acts upstream of or within, IEA
